Set: BL2131 (RBM15)
Species: Homo sapiens
Database: Harmonizome dataset NURSA Protein Complexes
Set type: protein complex
Association: protein-protein complex associations by identification of protein in complex recovered using IP-MS
Measurement: protein complex by immuno-precipitation followed by mass spectrometry

Genes (205):
ACIN1, ACTB, ACTC1, ACTL6A, ALYREF, ANLN, ANXA2, BRIX1, CBLL1, CCNK, CDC42EP4, CDC5L, CDK13, CHD4, CHERP, CNOT1, CPSF6, CPSF7, CTBP1, DCD, DDX17, DDX21, DDX39A, DDX3X, DDX46,
DDX5, DDX50, DHX9, DIAPH3, DIDO1, DSP, EBNA1BP2, EEF1A1, EEF1A2, EIF2S1, EIF4A2, EIF4A3, ELOA, EML6, EWSR1, EXOSC4, EXOSC6, EXOSC7, EXOSC9, GATAD2A, GEMIN4, GEMIN5, GTF3C1, GTF3C4, H1-1,
H1-3, HAUS6, HDAC1, HMG20B, HNRNPA1, HNRNPAB, HNRNPC, HNRNPD, HNRNPF, HNRNPH2, HNRNPK, HNRNPM, HNRNPR, HNRNPU, HNRNPUL1, HNRNPUL2, HP1BP3, HSP90AA1, HSPA1B, HSPA1L, HSPA5, HSPA6, HSPA8, ILF2, ILF3,
INTS1, KDM1A, KIF23, KPNB1, L3MBTL3, LMNA, MAD1L1, MAGED2, MATR3, MDC1, MKI67, MTA2, MTREX, MYH9, NACA, NCBP1, NCOR1, NDRG1, NOLC1, NOP56, NPM1, NREP, NSUN2, NUCLEOLIN, NUDT21,
NUMA1, PABPC1, PARP1, PBRM1, PCBP1, PCBP2, PCLO, PHF21A, POLR1C, PPIB, PPME1, PPP1CB, PPP1CC, PPP1R12A, PPP1R12C, PPP2R2D, PRPF19, PRPF40A, PTBP1, RACGAP1, RBBP4, RBM14, RBM15, RBM25, RBM39,
RBMXL1, RCN1, RCOR1, RFC2, RFC3, RFC4, RFC5, RIF1, RPL11, RPL13, RPL15, RPL18, RPL18A, RPL18P4, RPL19, RPL21, RPL23A, RPL3, RPL4, RPL6, RPL7, RPL7A, RPL8, RPLP0, RPRD2,
RPS2, RPS3, RPS3A, RPS4X, RPS4Y1, RPS6, RPS7, RPS8, RPS9, RUVBL2, SAMD1, SCAF11, SCAF4, SEC16A, SEPTIN2, SEPTIN9, SETD1B, SF3A1, SFPQ, SLTM, SMARCB1, SMARCC2, SMN1, SNRNP200, SNRNP35,
SNRNP70, SNRPA, SNRPA1, SNRPC, SRPK1, TAF15, TARDBP, TCOF1, TNN, TOP1, TOP2A, TOP2B, TUBA1B, TUBA3E, TUBB, TUBB4B, TUBB6, TUBE1, U2AF1, U2AF2, U2SURP, UBAP2L, UCK1, VIM, VIRMA,
WTAP, YBX1, ZC3H13, ZC3HAV1, ZFC3H1
